Organism: Drosophila melanogaster
Source: Alliance of Genome Resources disease annotations
Evidence codes: IEA electronic annotation

Associated genes (1):
- dop (drop out): implicated via orthology, IEA based on MAST3 (Hsa)

Disease: developmental and epileptic encephalopathy 108
A developmental and epileptic encephalopathy characterized by onset of multiple types of seizures in the first 2 years of life that has material basis in heterozygous mutation in the MAST3 gene on chromosome 19p13.
Identifier: DOID:0070394
Synonyms: DEE108; early infantile epileptic encephalopathy 108
Parent terms: is a autosomal dominant disease; is a developmental and epileptic encephalopathy
